Organism: Homo sapiens
Source: Enrichr library Rare Diseases AutoRIF Gene Lists
Set type: genes associated with a disease
Resource: https://amp.pharm.mssm.edu/geneshot/

Genes (203):
AGA AHR ALK AMN APAF1 APC APCS ASL ATF1 ATM ATRN BAALC BAD BAP1 BAX BRAF BRCA1 BRCA2 BRD2 BRD4 BTG3 BTK C3 CALY CASP1
CASP3 CASP8 CASP9 CCL27 CCND1 CCR10 CCR2 CCR5 CCS CD22 CD274 CD34 CD4 CD47 CD68 CD9 CD99 CDK2 CDK4 CDKN1A CDKN1B CDKN1C CDKN2A CDKN2B CHIA
CHM CMAS COIL CPO CTAG1B CTLA4 CXCR4 DCN DDR2 DICER1 DOLK DROSHA EDNRB EFS EGFR EMD ERBB3 ERCC6 ERCC8 ERG EWSR1 FAS FASLG FGF9 FGFR1
FH FRY GALT GAN GEM GFAP GNA11 GNAQ GSTM1 GSTT1 HERC2 HGD HGF HLA-A HMGB1 HP HPR HSPB1 IGF2 IL10 IL17C IL2 INA ITCH ITGA5
JAK1 JAK2 JAK3 KIT LAT LYN MAGEA1 MAGEA3 MALL MC1R MCAM MDM2 MGRN1 MIA MITF MKI67 MLANA MLH1 MSH2 MSH6 MYC MYCN MYO5A MYO7A NBN
NCAM1 NCR1 NF1 NMB NODAL NR4A1 NRAS NRG1 NTRK1 NTRK3 NUCLEOLIN OCA2 PALM PAM PAPPA PAX3 PCNA PDCD1 PGM1 POLE POMC POR PRAME PRF1 PRKN
PROM1 PTCH1 PTCH2 PTEN PTGS2 RB1 RCAN1 RET RHO RIOX2 ROS1 RPE RREB1 RRH RUNX1 S100A11 S100A4 SAG SHH SKP2 SLC45A2 SLN SMAD2 SMS SOX10
SP1 SP2 SRC STAG2 STAR STAT3 STS SUFU SYK TEC TERT THBS1 TMC6 TMC8 TNC TNF TOX TP53 TRPM1 TTF1 TYR TYRP1 UBC VDR WT1
XPA XPC YBX1

Gene list: Malignant melanoma childhood
